Organism: Homo sapiens
Source: Harmonizome dataset Guide to Pharmacology Chemical Ligands of Receptors
Set type: ligand (chemical)
Association: receptor-ligand (chemical) associations by expert curation
Measurement: association by literature curation

Genes (7):
- ADRA2A (adrenoceptor alpha 2A)
- ADRA2B (adrenoceptor alpha 2B)
- ADRB3 (adrenoceptor beta 3)
- ADRA1A (adrenoceptor alpha 1A)
- ADRA1B (adrenoceptor alpha 1B)
- ADRA2C (adrenoceptor alpha 2C)
- ADRA1D (adrenoceptor alpha 1D)

Set: (-)-noradrenaline
A catecholamine in which C-1 of the aminoethyl side-chain is hydroxy-substituted. (Chemical Entities of Biological Interest Ontology, CHEBI_33569)
Link: http://www.guidetopharmacology.org/GRAC/LigandDisplayForward?ligandId=505
